# WAY-386745

Organism: Homo sapiens
Source: Probes & Drugs

Targets (7):
- CRHBP (corticotropin releasing hormone binding protein): biochemical pActivity 5.06
- CRHR2 (corticotropin releasing hormone receptor 2): biochemical pActivity 5.06
- KMT2A (lysine methyltransferase 2A): biochemical pActivity 4.4
- MAZF: biochemical pActivity 4.84
- MEN1 (menin 1): biochemical pActivity 4.9
- MEX-5: biochemical pActivity 4.26
- USP2 (ubiquitin specific peptidase 2): biochemical pActivity 4.65
